MP:0004131 abnormal motile primary cilium morphology
Mus musculus, Enrichr library MGI Mammalian Phenotype 2017

Set type: genes associated with a phenotype

Genes (11):
Mks1, Zic3, Dync2li1, Ccdc40, Ift122, Ift172, Cimap3, Noto, Atmin, Tbx6, Rfx3
